# Combined oxidative phosphorylation defect type 27 ORPHA:477774

Organism: Homo sapiens
Source: Enrichr library Orphanet Augmented 2021
Set type: genes associated with a disease
Resource: http://www.orphadata.org/

Genes (101):
- ABCA7 (ATP binding cassette subfamily A member 7)
- ABHD17A (abhydrolase domain containing 17A, depalmitoylase)
- ABTB1 (ankyrin repeat and BTB domain containing 1)
- ADGRE5 (adhesion G protein-coupled receptor E5)
- ADPGK (ADP dependent glucokinase)
- AKAP17A (A-kinase anchoring protein 17A)
- ALDH16A1 (aldehyde dehydrogenase 16 family member A1)
- ANKRD13D (ankyrin repeat domain 13D)
- AP5B1 (adaptor related protein complex 5 subunit beta 1)
- AP5Z1 (adaptor related protein complex 5 subunit zeta 1)
- APBA3 (amyloid beta precursor protein binding family A member 3)
- ARAP1 (ArfGAP with RhoGAP domain, ankyrin repeat and PH domain 1)
- ARHGAP45 (Rho GTPase activating protein 45)
- ARHGEF1 (Rho guanine nucleotide exchange factor 1)
- ARRDC1 (arrestin domain containing 1)
- ASCC2 (activating signal cointegrator 1 complex subunit 2)
- ATG16L2 (autophagy related 16 like 2)
- BIN3 (bridging integrator 3)
- BRAT1 (BRCA1 associated ATM activator 1)
- CAPN10 (calpain 10)
- CARD9 (caspase recruitment domain family member 9)
- CARS2 (cysteinyl-tRNA synthetase 2, mitochondrial)
- CCDC88B (coiled-coil and HOOK domain protein 88B)
- CCM2 (CCM2 scaffold protein)
- CHKB (choline kinase beta)
- CSK (C-terminal Src kinase)
- CSNK1G2 (casein kinase 1 gamma 2)
- CYBC1 (cytochrome b-245 chaperone 1)
- DBNL (drebrin like)
- DHX34 (DExH-box helicase 34)
- DNM2 (dynamin 2)
- EHBP1L1 (EH domain binding protein 1 like 1)
- ELL (elongation factor for RNA polymerase II)
- EML3 (EMAP like 3)
- ENGASE (endo-beta-N-acetylglucosaminidase)
- GLI4 (GLI family zinc finger 4)
- GMIP (GEM interacting protein)
- GRK2 (G protein-coupled receptor kinase 2)
- GRK6 (G protein-coupled receptor kinase 6)
- HDAC10 (histone deacetylase 10)
- HEXD (hexosaminidase D)
- ICAM3 (intercellular adhesion molecule 3)
- IL17RA (interleukin 17 receptor A)
- IMPDH1 (inosine monophosphate dehydrogenase 1)
- LMF2 (lipase maturation factor 2)
- LRCH4 (leucine rich repeats and calponin homology domain containing 4)
- LTB4R (leukotriene B4 receptor)
- MAP3K11 (mitogen-activated protein kinase kinase kinase 11)
- MIB2 (MIB E3 ubiquitin protein ligase 2)
- MIIP (migration and invasion inhibitory protein)
- MMP25 (matrix metallopeptidase 25)
- MOB3A (MOB kinase activator 3A)
- MYO9B (myosin IXB)
- NADK (NAD kinase)
- NADSYN1 (NAD synthetase 1)
- NOL12 (nucleolar protein 12)
- NUDT22 (nudix hydrolase 22)
- OGFR (opioid growth factor receptor)
- PARP10 (poly(ADP-ribose) polymerase family member 10)
- PDLIM2 (PDZ and LIM domain 2)
- PGLS (6-phosphogluconolactonase)
- PGS1 (phosphatidylglycerophosphate synthase 1)
- POLM (DNA polymerase mu)
- PPM1F (protein phosphatase, Mg2+/Mn2+ dependent 1F)
- PPM1M (protein phosphatase, Mg2+/Mn2+ dependent 1M)
- R3HDM4 (R3H domain containing 4)
- RABEP2 (rabaptin, RAB GTPase binding effector protein 2)
- RASSF1 (Ras association domain family member 1)
- RELT (RELT TNF receptor)
- RNF166 (ring finger protein 166)
- RNPEPL1 (arginyl aminopeptidase like 1)
- SAP25 (Sin3A associated protein 25)
- SBNO2 (strawberry notch homolog 2)
- SELENOO (selenoprotein O)
- SHKBP1 (SH3KBP1 binding protein 1)
- SIPA1 (signal-induced proliferation-associated 1)
- SIRT7 (sirtuin 7)
- SLC12A9 (solute carrier family 12 member 9)
- STK10 (serine/threonine kinase 10)
- STX10 (syntaxin 10)
- SUN2 (Sad1 and UNC84 domain containing 2)
- TAF10 (TATA-box binding protein associated factor 10)
- TBC1D22A (TBC1 domain family member 22A)
- TCIRG1 (T cell immune regulator 1, ATPase H+ transporting V0 subunit a3)
- TEPSIN (TEPSIN adaptor related protein complex 4 accessory protein)
- TFEB (transcription factor EB)
- TMEM259 (transmembrane protein 259)
- TMEM80 (transmembrane protein 80)
- TMEM86B (transmembrane protein 86B)
- TRABD (TraB domain containing)
- TRAPPC14 (trafficking protein particle complex subunit 14)
- TUBGCP6 (tubulin gamma complex component 6)
- TYK2 (tyrosine kinase 2)
- VASP (vasodilator stimulated phosphoprotein)
- WRAP73 (WD repeat containing, antisense to TP73)
- XPO6 (exportin 6)
- YJU2B (YJU2 splicing factor homolog B)
- ZBTB48 (zinc finger and BTB domain containing 48)
- ZDHHC18 (zDHHC palmitoyltransferase 18)
- ZNF276 (zinc finger protein 276)
- ZNF335 (zinc finger protein 335)
